Transcription factor: HIC1 (HIC ZBTB transcriptional repressor 1)
Species: Homo sapiens
Database: ChEA3, GTEx co-expression library
Content: the 300 genes whose expression follows the factor's most closely across GTEx samples

Co-expressed genes (300):
TNXB, RHOJ, ADGRA2, HTRA3, CD34, GNG11, CYGB, OLFML1, LRRN4CL, ISLR, NEURL1B, TSPAN4, COL15A1, CALHM2, SSC5D, DLL4, SLFN11, HSPA12B, ECSCR, ADCY4, SOX18, REM1, EGFL7, TSHZ3, PLXDC1,
EFEMP2, PLAC9, A4GALT, PDGFB, ANGPTL2, CXCL12, PML, CHST14, NRP1, ARHGEF15, PLEKHG2, RBMS1, LZTS2, HDAC7, MMRN2, TIE1, DPT, EMCN, SLC12A4, PODN, DIPK2B, TCF7L1, TTC28, CDC37, NFATC4,
CDH5, TMEM255B, CAVIN1, KANK3, IGF2, PLXND1, LUM, CLEC14A, COL6A1, ADAM33, RFTN1, MXRA8, TEAD2, EFCC1, ABCA9, USHBP1, PEAR1, TCF15, RAB3IL1, C1QTNF5, MYCT1, PEX11B, AVPR2, TRIOBP, LINC01140,
BCL6B, MEOX1, MRC2, COL6A2, JAM2, ARAP3, LAMA4, FGFR1, COX4I2, FGD5, RHOC, RNF141, XAF1, GLIS2, SYDE1, KIF7, DCHS1, GAS1, PDGFRB, LAMB2, VEGFB, TMEM88, EHD2, BNC2, SOX17,
ZNF559, OLFML2A, TOLLIP, CFD, ENG, MICA, PKN3, FAM162B, RASIP1, NOTCH4, FBLN2, ELK3, TMEM35B, ABL1, MPZL1, EBF3, COL5A1, PIK3CB, HID1-AS1, RAMP2, EMILIN1, LHFPL6, THBS3, FBXL7, MAP7,
CCDC50, IGFBP4, LTBP4, FBXL12, CNPY4, LRRC32, DOCK6, PDPK1, TSHZ2, CD81, ABCA10, RNF122, BOC, PITHD1, POGLUT3, EBF2, PABPC4L, VEGFC, TMEM200B, STING1, WT1-AS, RIPOR3, DENND2A, SMG6, STARD8,
DCN, NR2F2, DNAJC5, TMEM109, DVL3, ZFTA, MATN2, FKBP9, CAVIN2, ROBO4, PKDCC, MDFIC, FGF7, TCIM, ACKR3, CLEC3B, FAM138B, C1QTNF9, LGALS1, LMTK2, NID2, DLC1, CYYR1, WDR47, NGF,
FKBP7, GLI2, SEMA3C, PRKCZ, AFAP1L1, GRK5, INPPL1, EDNRA, IL3RA, NES, HOXB2, SPTBN2, RBMS2, VAMP5, SRSF3, BTN2A3P, KLF2, DDAH2, TMEM183A, CLCN3, KIF26A, PKD1L1, EML2, PGM5P4-AS1, ZNF548,
OLFML3, VPS26B, C1S, ATP6V1A, ETS1, PAK6, NBL1, WIPF2, LDB2, PDGFRL, KCNJ8, GLT8D2, SPATA2, PXDN, ANKRD10, SLC4A1AP, SCARA5, ROBO3, RAB34, HOXB-AS1, LINC01915, LTBP3, RAI2, NOD1, SPON2,
C1R, ABCA8, CSNK1E, FBXO45, BROX, ANXA6, CDS1, GFPT2, TNS2, TTLL3, CCDC102A, PCDH12, NR2F2-AS1, PKIG, EVC2, PI16, MAP2K4, KATNB1, SLU7, ADGRD1, UBA7, CELSR2, RIPOR1, LIMS2, GIPC3,
PPFIBP1, RAB11FIP4, COLEC12, PLEKHB2, BMP4, SUPT20HL1, SH2B3, ANKRD29, GSN, CCSAP, APOL3, MSX1, PXN, KANK2, TAMALIN, SPRY1, GRAMD1C, ABCA6, BNC2-AS1, PEX16, PCOLCE, RASSF1, TMEM204, SLC1A7, SELENON,
GFOD3P, LANCL2, CLIC2, TBC1D2B, TNFSF12, GSK3A, DEFB124, VWF, ADAMTSL4, OSBPL2, PHLPP1, FSTL1, PCAT19, NEK9, SELENOI, WBP2, ABCD4, INVS, NHERF2, TET1, DDA1, TULP4, ALDH1A2, DIP2B, BST2
